actomyosin structure organization (GO:0031032)
Caenorhabditis elegans, WormEnrichr library GO Biological Process AutoRIF Predicted zscore

Set type: genes predicted for the term from their co-expression with genes already linked to it

Genes (200):
acn-1, acy-3, afd-1, ajm-1, alg-1, apa-2, atf-2, atgp-1, atrn-1, B0353.1, B0393.5, bicd-1, blmp-1, C06B8.7, C06E7.4, C08G9.2, C09F9.2, C14B9.2, C18C4.7, C34C12.6, cbp-1, cdh-1, cdh-3, cdh-4, cdh-5,
cdh-8, cdh-9, chd-3, chd-7, chts-1, clc-8, clec-78, col-121, col-76, col-99, crb-1, cst-2, cutl-28, dapk-1, ddr-2, deb-1, dep-1, dex-1, dip-2, dlg-1, dnbp-1, dnj-27, dpy-17, dpy-18, dpy-2,
dre-1, dys-1, ebax-1, egl-19, emb-9, enpl-1, ephx-1, epi-1, eps-8, F10G8.8, F14B8.5, F21C10.7, F26A10.2, F30H5.3, F39C12.1, F43B10.1, F44E2.4, F46H5.4, F53B3.5, F54D1.6, fasn-1, fbn-1, fdgt-1, fhod-1, fln-2,
frm-2, frm-5.1, gck-4, gei-1, gei-8, gldi-9, gly-6, gon-1, grdn-1, grh-1, hbl-1, hecd-1, hlb-1, hsp-3, hum-4, hum-6, ifa-3, igcm-1, jac-1, jmjd-3.1, K09F5.6, ketn-1, lam-1, lam-2, lam-3,
ldb-1, let-2, let-268, let-526, let-805, lgx-1, lim-8, lin-17, lrch-1, lrk-1, lrp-1, lrp-2, madd-2, magi-1, mig-10, mig-15, mig-38, mig-6, myrf-2, nab-1, nhr-119, nid-1, nlr-1, noah-1, noah-2,
osg-1, pan-1, par-1, pat-2, peb-1, pezo-1, plx-1, plx-2, prmn-1, ptp-1, ptp-3, ptr-1, ptr-19, ptr-25, ptrn-1, R03H10.2, R09E10.5, rbc-1, rga-2, rga-9, rgl-1, rig-1, rpm-1, rsf-1, sax-3,
sec-16A.2, sel-2, set-16, set-19, shn-1, slo-1, sma-9, spc-1, ssl-1, sup-37, syd-2, syg-1, syg-2, sym-1, T04B8.5, T19B10.5, T19C4.1, T23F2.2, T28C6.7, tag-273, tag-278, ten-1, tln-1, tmc-2, tmem-24,
toca-1, tsp-14, ttyh-1, tub-2, uggt-1, unc-112, unc-116, unc-33, unc-44, unc-52, unc-53, unc-68, unc-70, unc-73, unc-82, unc-83, vab-10, W01C8.5, wdfy-3, wdr-62, Y39G10AR.11, Y64G10A.7, Y75B8A.6, zfh-2, zoo-1
